gga-miR-458b-5p
Gallus gallus, miRDB v6.0

Method: targets predicted by MirTarget, scored from 50 to 100; a score above 80 is most likely real

Predicted targets, score 80 to 90 (42):
ANKIB1, ANKS1B, AUH, BAG1, BCL9, CARF, CDH2, CERS5, CLTCL1, CNOT8, DPYSL3, ELOVL6, FAM102B, FOXO3, GAB2, GNA13, GRM7, KLHL23, KLHL34, LHX9, LMNAL, MESDC2, MLEC, NF1, NT5C2,
OSBP2, OTX2, PARD3, PDPK1, PPM1E, PSMD6, SMAD5, SNAP91, SUZ12, TBX4, TOMM34, TRAF3, UBA6, UFSP2, UPB1, VPS54, ZNF367

Predicted targets, score 90 to 100 (22):
AHSA2 ARFGEF1 ATP1B3 BRD1 CACHD1 CLIC4 CTNNB1 DPEP2 FAM49B LNPK MON2 PHTF2 PTPN12 RAB11FIP2 RASA2 RNF111 SRGAP3 SRSF3 STK24 STK26 TXLNG ZBTB10

Transcript models since retired from RefSeq, score 80 or more (20):
XM_015275736 XM_015275735 XM_015288644 XM_015293770 XM_015278746 XM_015274308 XM_004942633 XM_421946 XM_015290368 XM_015279424 XM_015290369 XM_015291708 XM_015284535 XM_003642123 XM_015288597 XM_003641125 XM_015284730 XM_004938330 XM_015287964 XM_015295658
